Transcription factor: ZNF319 (zinc finger protein 319)
Species: Homo sapiens
Database: ChEA3 tissue library, cervix
Content: genes co-expressed with the factor in samples of this tissue

Co-expressed genes (300):
ZNF408, TSSK6, ZNF668, PCP2, STK16, GPANK1, B3GALT4, SSR4P1, TMEM238, RP11-548K12.6, NANOS3, NKIRAS2, DDX28, AC073072.1, CFAP57, WDR38, RP11-430L17.1, UFSP1, TOB2P1, HCFC1R1, LINC03040, C11orf68, SPATA2, H2BC20P, S100A1,
RP11-408I18.9, TULP1, TMEM95, RP11-434D2.9, RP1-130L23.1, CRIPTOP7, DNAJC30, MED26, TMOD4, FAM86MP, IFITM9P, SPEF1, TREHP1, C12orf57, ADAM24P, HMBS, DOC2GP, LLNLR-271C9.1, H1-12P, AF131216.1, TEX22, RP11-548K12.4, RP11-305E17.4, CES1P2, DCPS,
CPA2, NTRK1, CH17-53B9.4, RP11-505K9.3, TUT1, TMT1AP1, AQP2, PHLDA2, ZNHIT2, AC012314.19, RPS2P6, TPI1P2, ADGRF3, TMPOP2, AL358852.1, RNF151, RP11-697E2.6, OR8B9P, ARPC5L, TRIM58, RP11-200A13.3, H4C10P, MARCHF10, TTLL13, RP11-745A24.3,
DIS3L2P1, HIGD1AP5, RP11-864G5.7, DQX1, HDDC3, CEBPE, CIMAP1A, TSGA10IP, NENFP1, NFKBIE, LL0XNC01-39B3.1, TAF10, TSACC, RP11-760D2.12, RP11-1109M24.12, RPL3L, AP001187.11, HIGD2B, AC073063.10, ZAR1L, RNF167, RP13-122B23.9, SEBOX, SSR1P2, SACK1C,
H2BC1, ERCC1, CATSPERH, ARMC7, CCDC71, H2AC1, DNM1P38, MAGEA2B, GDF9, CHCHD2P3, RPL7P30, NSUN5, H2BC16P, RP11-109L13.5, OR10J6P, SENP3-EIF4A1, HEXIM2, GADD45B, DBIL5P, CIMIP2A, CHRDL2, RNF225, MXD3, H4C15, HSD17B8,
AC090958.1, TMEM11, MEPCE, CLDN19, CALR3, TMEM223, ELOCP28, RP11-314N13.10, NOP16, LL0XNC01-138C3.2, NUP210L, PIGZ, ZNF689, OR7A5, ASB6, HASPIN, RPL7P42, S100A5, STX16-NPEPL1, TLCD1, PXYLP1, ABLIM2, GPR61, PEX39, SLC35A4,
SH2D2A, RP11-365P13.6, AIFM3, PTGDR2, ZNF263, RP11-481K16.2, RP11-512N21.1, INPP5D, MAP3K11, ISOC2, GARIN5B, UQCC4, ACSM6, KLK4, UBE2J2, RP11-480D4.4, RP11-478H13.4, FBXO47, RHOQP1, BEST4, RP5-964H19.4, RP5-1028K7.3, CHRNG, OR7E18P, ZFAND2B,
ING1, ARC, EXOC3L4, PPP1R1B, FIZ1, RP11-407P18.1, AC005786.3, ABHD14A-ACY1, RP11-299J3.6, ARIH2OS, PEX10, TM7SF2, RPL28, TSSC4, BTBD18, ZNF530, EPB42, DYNAP, SPATA25, SIVA1, C10orf55, TSNAX-DISC1, SH2B1, SLC25A11, SNAI1,
IMPDH1P6, KAT5, RAB41, AC107081.1, RBM15B, BRPF1, TMEM222, CHCT1, HPS6, RPL29P2, RP11-779O18.4, RPL7AP65, SIRT6, FAM180B, ZNF576, CTD-2522B17.8, H4C7, ATP6V0A4, CACTIN, HIGD1AP13, TUBA4B, MYEOV, CTU2, LNP1, ICE2P1,
TIGD6, RP11-98D18.7, LEKR1, SLC25A44, AC019206.1, EIF3G, ANAPC15, GPATCH3, RP11-173M1.5, DUSP8P5, ST7L, GNB3, SLC6A2, H3-4, SPSB2, ZNF79, COMMD5, BRF2, DPM2, WSCD1, PEX12, DDA1, SURF1, LRRC73, THOC6,
KRTCAP2, RP11-727F15.14, ST13P21, TIMM13, AC004980.7, B3GAT3, TMEM150A, PGC, RP11-864I4.1, SMG8, ACY1, POM121B, TGIF1, RP11-5P18.1, PYGO2, RP11-475I24.7, RP11-779O18.2, EIF1AD, SF3B4, RP11-119F7.6, BCL3, CRIPTOP2, SLC35G6, ZC3H12A, KCNN2,
UBE2S, PSMG3, CPLX4, RBM14, RASIP1, POTEH, PRCC, MYL6BP1, RPUSD2, RP5-875O13.6, RP3-522J7.5, TXN2, TREX1, KCNJ18, PSD, RIBC1, RP11-144G6.13, PHOX2A, ABHD16B, SLX9, TRIM11, PMS2P2, C1orf122, NDUFA13, C8orf58
